Ep2, Blood
Homo sapiens, singleCellBase

Papers: Somatic mutations and cell identity linked by Genotyping of Transcriptomes
Tissue: Blood

Markers, PMID 31270458 (2):
CA1, HBB
